RNA polymerase II transcription initiation surveillance
Danio rerio, Gene Ontology annotations

A process that promotes premature RNA polymerase II transcription termination of transcripts that are unfavorably configured for transcriptional elongation by releasing RNA polymerase II from bound DNA or promoting RNA polymerase II degradation.

Identifier: GO:0160240
Parent terms: is a nuclear RNA surveillance; part of transcription initiation at RNA polymerase II promoter
Aspect: biological process
Evidence codes: IBA biological aspect of ancestor; IEA electronic annotation; ISS sequence or structural similarity

Genes annotated directly (4):
- ints12 (integrator complex subunit 12): involved in, ISS; IEA
- ints2 (integrator complex subunit 2): involved in, IBA
- ints4 (integrator complex subunit 4): involved in, IBA
- ints7 (integrator complex subunit 7): involved in, ISS; IBA

Genes annotated directly: involved in, ISS (5):
ints15 ints6l ints3 ints10 ints11
